Organism: Homo sapiens
Source: DGIdb

Targets (4):
- PLK1 (polo like kinase 1): DTC
- HPGD (15-hydroxyprostaglandin dehydrogenase): DTC
- EHMT2 (euchromatic histone lysine methyltransferase 2): DTC
- HSD17B10 (hydroxysteroid 17-beta dehydrogenase 10): DTC

Compound: (4-CHLOROPHENYL)(MORPHOLINO)METHANETHIONE
